abnormal jejunum crypts of Lieberkuhn morphology
Mus musculus, Mouse Genome Informatics, Mammalian Phenotype annotations of single-gene genotypes

any structural anomaly of the intestinal crypts located in the mucosa of the jejunum, the portion of the small intestine that extends from the duodenum to the ileum

Identifier: MP:0013483
Synonyms: abnormal jejunum crypt morphology
Parent terms: is a abnormal jejunum morphology; is a abnormal small intestine crypts of Lieberkuhn morphology

Genes whose perturbation gives this phenotype (3):
- Gpx1 (glutathione peroxidase 1): Gpx1<tm1Ysh>/Gpx1<tm1Ysh> PMID:10915653
- Nkx2-3 (NK2 homeobox 3): Nkx2-3<tm1Rph>/Nkx2-3<tm1Rph> PMID:10926756
- Ap1m2 (adaptor protein complex AP-1, mu 2 subunit): Ap1m2<tm1.1Ohno>/Ap1m2<tm1.1Ohno> PMID:23684748
